Transcription factor: GLYR1 (glyoxylate reductase 1 homolog)
Species: Homo sapiens
Database: ChEA3 tissue library, urinary
Content: genes co-expressed with the factor in samples of this tissue

Co-expressed genes (300):
ATP5F1B, SIRT3, SLC25A23, PDK2, PDHA1, OGDH, NFE2L1, PGRMC1, PEX5, MMUT, UQCRC2, TSPAN9, IDH2, NDFIP1, ACO2, RP5-1187M17.10, ZC3H7B, CTDSP1, FAM234A, DLD, ZDHHC1, GALNT18, DMTN, RAB5C, FOXO4,
DCAF11, USP19, KAT5, NDUFV1, RUSF1, THRA, PSKH1, IPO13, AP2A2, DRC4, GOT1, PFKM, PACSIN2, LDHB, SEPHS2, RNF10, CADM4, HNRNPH2, TBC1D13, GPRC5B, KBTBD11, CLPTM1, TEF, PITPNA, MAPK4,
DLST, GLIS2, CDIP1, GBA2, TRPV4, ARAF, HIBADH, TSPAN12, PC, LGR4, ZFAND3, HSD17B8, PLEKHB1, RP11-677M14.5, RP4-740C4.5, NIPSNAP1, ARL8A, PPM1H, TMEM150A, SMTNL2, FAM171A1, AIF1L, VEGFB, MDH1, AKR1A1,
USH1C, CYFIP2, CHTF8, APBB1, CLYBL, NPTN, HADH, DOK4, FLOT1, CLDN10, BCKDHA, HNF4A, LARGE2, NHERF2, DYNLL2, B4GAT1, IDH3G, ATP1A1, ZNF513, CABCOCO1, SLC25A11, SEMA3G, CDADC1, FAM81A, SLC25A4,
CASKIN2, MLF2, SUCLA2, RETREG2, SNX2, EMX1, SLC25A3, SLC25A6, ELFN1, CRYL1, C1orf115, KCTD2, ROGDI, UBB, RAB3IL1, SAP18, FGFR4, BCAM, SLC39A13, KBTBD4, ZER1, PALM, ACAA2, NINL, PPP2CB,
GRINA, RAB11FIP3, MT-CO1, GHITM, LRRC75B, KLC4, THAP4, RAPGEF3, CTNNA1, ACADS, GUCD1, ACTR1B, CALM3, SAP30L, ZBTB22, SLC35A4, ARF3, SLC27A2, DNAJC11, VPS37D, LDHD, MTFR1L, HDAC5, HADHA, COA3,
SMPD1, USP2, TBC1D9B, HMGCL, NUCB1, SLC34A1, HPN, PIGQ, FAM50B, HNF1B, PEBP1, CAT, CYS1, ALDH8A1, FECH, RAB17, TNS2, ACAT1, ZNF618, HDAC11, RTKN, SDR39U1, AUH, NAPA, TTC38,
COPS7A, SLCO4C1, SDHA, ASS1, AAMP, CD99L2, CDH16, CGNL1, TNFSF12, ASB9, CASR, SYPL2, SMO, F7, LDB1, MXD4, GPR108, IDH3B, ACSS1, APP, CA2, CYSTM1, TSPAN3, SCAMP5, ITM2B,
PCIF1, DAB2IP, TRIM8, EPHX2, SGK2, SELENBP1, RXRB, FAM222A, ALPL, VIL1, RING1, TMEM72, SLC9A3, TMEM94, AC255361.1, QDPR, SPEF1, ULK3, HNF1A, ALDOB, PRDX3, FMO1, COQ9, SETD3, SCRN2,
CLCN5, MSRB1, SLC25A5, HOXB8, ECH1, STRADB, ECI1, PPP1R1A, ZNF467, CLTRN, STK16, CCDC106, RAB11FIP5, ZNF384, UGT3A1, ARHGAP24, ACAD8, ACOT12, GJB1, MAP1LC3A, MT-CO3, RP11-40A7.2, GPHN, SLC5A11, BDH2,
CUEDC2, KCNC3, GMPR2, EFHD1, ACBD4, UBXN6, GK, GATM, KIF12, HDHD2, MPC1, SUFU, MPP1, SLC4A4, PANK1, MOAP1, SUCLG2, WDR91, ZNF76, ECHDC3, ALAD, FH, IQSEC2, MAPK3, NEO1,
HS6ST1, AGPAT1, ALDH1A1, AL049829.1, RNF5, CTSF, AHCYL2, KLHDC2, LYRM9, SHMT1, ACP2, ATP5MC3, CLDN2, PTPA, OGDHL, TCN2, SOSTDC1, TINAG, TEK, PHYHIPL, TOM1, AKR7A2, PLPPR1, RP11-735A19.3, SLC16A13
